LRRC55 IDG ionchannel ARCHS4 coexpression
Homo sapiens, Enrichr library ARCHS4 IDG Coexp

Set type: genes whose expression correlates most with the named gene across public RNA-seq samples
Resource: http://amp.pharm.mssm.edu/archs4

Genes (299):
MAP6, ABI2, CTNND2, TTBK1, NRXN2, CASTOR3P, ANO8, CORO2B, FAM219A, ANK2, NKAIN4, TCAF1, ZFTA, PNMA1, TSPAN11, PCBP4, INA, CDH4, XKR4, MLLT11, SIX3, ELAVL3, UCHL1, CCSER1, SEPTIN3,
PNMA8A, CNIH2, RFX3, NMNAT2, NREP, MYT1, DIRAS1, CYP26C1, TMEFF1, CNTFR, TSPAN18, MYEF2, AUTS2, CACNG8, UBE2E3, BASP1, DCLK2, HSDL1, SLC22A17, CHST8, H3P6, CARMIL3, SCN3A, FNBP1L, ENO2,
KIAA1549, DPYSL2, DPYSL3, TMEM121B, ST8SIA2, DISP2, CACNB3, ZFHX2, FZD3, L1CAM, PTPRS, LRRC4B, HECW1, MAP1B, PLXNA2, CDON, SV2A, GDAP1L1, RCOR2, GPM6A, PCDHB2, GSTA4, MYO16, RGMA, REEP2,
JAKMIP2, NICOL1, DBN1, TRIM67, TIA1, AC008565.1, SCN3B, NAV1, PCDHGB6, GNG2, HSD11B1L, NCAM1, KIF3C, SYT11, GNG8, SANBR, APBA2, TUSC3, DACH1, MVB12B, UNCX, TTC9B, ACTL6B, RP11-325O24.5, SLC22A23,
DENND2A, KALRN, ARVCF, MARCKSL1, ZIC1, POU3F3, NSG2, ANKS1B, NCAN, EOMES, PIP4K2B, STMN2, ADCY2, PIK3R3, GDI1, EBF1, KIDINS220, DRAXIN, SVBP, SRGAP3, EBF3, CDK5R1, FIMP1, KIF1B, GBX2,
WSB1, MAPT, CHRNA4, AFDN, B3GAT1, AKT3, TRH, PLPPR3, CEP170, EBF2, TTC3, ADGRL1, DISP3, CACNG4, CACNG7, PALM, IGFBP2, PHF21B, NHLH1, NINL, DNER, RUFY3, TAGLN3, CTNNA2, GPC2,
GPR137C, ASTN1, BTBD17, MATCAP1, CACNA2D1, ABAT, MEIS3, RP3-403A15.5, CLIP3, CELF3, MORN4, KLHL35, ISLR2, TUBB3, INSM1, VANGL2, CAMKV, GAL3ST4, ADGRL3, ZIC4, NDFIP1, STMN4, SLIT1, DCC, DDR1,
KIF1A, RPS15AP38, SCHIP1, MYT1L, FSTL5, NYAP1, RBFOX2, NACAD, PPP1R17, RHBDL3, WSCD1, KIF21B, APC2, CRMP1, SEMA5B, GDPD1, LEMD1, RGMB, CUX2, IGLON5, TUBB2A, DDAH2, CELF5, NDN, AP3B2,
ZDHHC15, LINGO1, CADM4, CCDC88A, ARHGAP21, TBR1, ELAVL4, TMEM178B, PAK3, IL17RD, BRSK2, IGFBPL1, LHX2, NOVA1, PTPRD, TMEM200C, TMEM35A, KIF5C, NTRK3, B4GALNT4, ZNF608, DPYSL5, ATCAY, PTN, FEZ1,
OLFM1, CNTN2, ADD2, DTX3, AGPAT4, C14orf132, MPP3, ZNF471, ADGRG1, CDKN1C, FAM171A2, TUBA1A, FXYD6, BICD1, SLITRK1, APLP1, LHX5, GPR6, SSBP3, DCLK1, SBK1, SCD5, WFIKKN1, MAGED4B, KIF21A,
PAK5, TENM4, GRIK5, NFASC, ATP1B2, GNG4, ENC1, FAM131B, CELSR3, SDC3, KCNQ2, ARK2C, GDF11, TRIM2, NETO2, PXDNL, SNAPC3, KDM5B, CDH2, FOXG1, CRB2, TRIM46, DLG2, STOX2, MAP2,
GRIA1, TTLL7, TMEM163, NKAIN1, KIAA0408, ARHGEF9, SOX1, PRR36, NLGN3, ATAT1, TMEM169, STMN3, DCHS1, TENM3, DPYSL4, SOX11, KLC1, ZNF532, ITSN1, PPM1L, TRIB2, CTXN1, PCGF2, EFS
